male gonad development
Homo sapiens, Harmonizome dataset GO Biological Process Annotations 2023

The process whose specific outcome is the progression of the male gonad over time, from its formation to the mature structure. (Gene Ontology, GO_0008584)

Link: http://amigo.geneontology.org/amigo/term/GO_0008584
Set type: biological process
Association: gene-biological process associations from curated gene annotations
Measurement: association by literature curation

Genes (47):
- ADAM17 (ADAM metallopeptidase domain 17)
- ADAM2 (ADAM metallopeptidase domain 2)
- ADAM20 (ADAM metallopeptidase domain 20)
- ADAM21 (ADAM metallopeptidase domain 21)
- ADAM29 (ADAM metallopeptidase domain 29)
- ADAM30 (ADAM metallopeptidase domain 30)
- ADAM32 (ADAM metallopeptidase domain 32)
- AKR1B1 (aldo-keto reductase family 1 member B)
- AKR1C3 (aldo-keto reductase family 1 member C3)
- BIK (BCL2 interacting killer)
- CGB3 (chorionic gonadotropin subunit beta 3)
- CSDE1 (cold shock domain containing E1)
- DNAAF11 (dynein axonemal assembly factor 11)
- FGF9 (fibroblast growth factor 9)
- FSHR (follicle stimulating hormone receptor)
- GATA1 (GATA binding protein 1)
- GATA3 (GATA binding protein 3)
- GATA4 (GATA binding protein 4)
- GATA6 (GATA binding protein 6)
- ING2 (inhibitor of growth family member 2)
- INHBA (inhibin subunit beta A)
- KIT (KIT proto-oncogene, receptor tyrosine kinase)
- KITLG (KIT ligand)
- LHCGR (luteinizing hormone/choriogonadotropin receptor)
- LRP2 (LDL receptor related protein 2)
- MAMLD1 (mastermind like domain containing 1)
- MEA1 (male-enhanced antigen 1)
- MSH2 (mutS homolog 2)
- NCOA4 (nuclear receptor coactivator 4)
- NR0B1 (nuclear receptor subfamily 0 group B member 1)
- NR5A1 (nuclear receptor subfamily 5 group A member 1)
- PRKACG (protein kinase cAMP-activated catalytic subunit gamma)
- RBMY1B (RNA binding motif protein Y-linked family 1 member B)
- SIX4 (SIX homeobox 4)
- SOX15 (SRY-box transcription factor 15)
- SOX8 (SRY-box transcription factor 8)
- SOX9 (SRY-box transcription factor 9)
- SRD5A2 (steroid 5 alpha-reductase 2)
- TEX19 (testis expressed 19)
- TFAP2C (transcription factor AP-2 gamma)
- TGFB2 (transforming growth factor beta 2)
- UTF1 (undifferentiated embryonic cell transcription factor 1)
- WNT2B (Wnt family member 2B)
- WNT4 (Wnt family member 4)
- WNT5A (Wnt family member 5A)
- WT1 (WT1 transcription factor)
- ZFP42 (ZFP42 zinc finger protein)
